Organism: Mus musculus
Source: Enrichr library MGI Mammalian Phenotype Level 4 2024
Set type: genes associated with a phenotype
Resource: http://www.informatics.jax.org/

Genes (14):
Esrrg, Aqp2, Tns1, Mocs2, Mitf, Fstl1, Invs, Clec4n, Mocos, Nfat5, Pdgfra, Tshz3, Crim1, Ace

Set: Abnormal Kidney Pelvis Morphology MP:0004194
